Ectopic ureteral orifice
Homo sapiens, Human Phenotype Ontology gene annotations

Drainage of the ureter on one or both sides into an abnormal location. Normally the ureter drains via the internal ureteral orifice at the trigone of the urinary bladder. Ectopic ureteral orifice can be either intravesical (bladder neck) or, more often, extravesical. Ectopia in women is more frequently found in the urethra and the vaginal vestibule; much less frequently in vagina and in uterus. In men it is mostly found in the posterior urethra; in the male genital tract is very rare.

Identifier: HP:6000413
Parent terms: is a Abnormal ureter morphology

Genes with this phenotype in their diseases (1):
- MED12 (mediator complex subunit 12): Hardikar syndrome (ORPHA:1415, occasional)
